GOBP_POSITIVE_REGULATION_OF_LEUKOCYTE_MIGRATION
Homo sapiens, MSigDB 2026.2.Hs, GO biological process

positive regulation of leukocyte migration

Exact source: GO:0002687

Members (141):
ABL1, ABL2, ADAM10, ADAM17, ADAM8, AGER, AIF1, AKIRIN1, ANO6, APP, ASCL2, BDKRB1, C1QBP, C3AR1, C5AR1, CALR, CAMK1D, CCL1, CCL19, CCL2, CCL20, CCL21, CCL3, CCL4, CCL5,
CCL7, CCL8, CCR1, CCR2, CCR6, CCR7, CD47, CD74, CD99, CMKLR1, CREB3, CSF1, CSF1R, CX3CL1, CX3CR1, CXCL10, CXCL12, CXCL13, CXCL17, CXCL8, DAPK2, DEFB124, DEFB131A, DNM1L, DOCK8,
EDN1, EDN2, EDN3, F2RL1, F7, FADD, FPR2, FUT4, FUT7, GAS6, HMGB1, ICAM1, IL12A, IL23A, IL34, IL6, IL6R, ITGA2, ITGA2B, ITGA4, ITGB3, JAM2, JAM3, LGALS3, LGALS9,
LGALS9B, LGALS9C, LGMN, LYVE1, MADCAM1, MAPK1, MAPK3, MCU, MDK, MIA3, MMP14, MOSPD2, MRGPRX2, MSTN, MYO1F, NCKAP1L, NEDD9, OXSR1, P2RX4, P2RY12, P4HB, PDGFD, PERP, PGF, PLA2G7,
PLVAP, PTK2, PTK2B, PTN, PYCARD, RAC1, RAC2, RARRES2, RHOA, RIPOR2, RTN4, S100A14, S100A7, SERPINE1, SPI1, SPN, STK39, SWAP70, TACR1, TGFB1, THBS1, THBS4, THY1, TIRAP, TMEM102,
TNF, TNFRSF14, TNFRSF18, TNFSF18, TREM2, TRPV4, VEGFA, VEGFB, VEGFC, VEGFD, WNK1, WNT5A, XCL1, XG, ZNF580, ZP3
